Organism: Homo sapiens
Source: Gene Ontology annotations
Aspect: molecular function
Evidence codes: EXP inferred from experiment; IBA biological aspect of ancestor; IDA direct assay; IEA electronic annotation; IMP mutant phenotype; ISS sequence or structural similarity

Genes annotated directly (2):
- MTHFD1 (methylenetetrahydrofolate dehydrogenase, cyclohydrolase and formyltetrahydrofolate synthetase 1): enables, IDA PMID:18767138; IDA PMID:1881876; IMP (occurs in fibroblast) PMID:25633902; IEA; 1 more
- MTHFD1L (methylenetetrahydrofolate dehydrogenase (NADP+ dependent) 1 like): enables, IDA PMID:12937168; EXP PMID:16171773; IEA; IBA

GO term: formate-tetrahydrofolate ligase activity
Catalysis of the reaction: ATP + formate + tetrahydrofolate = ADP + phosphate + 10-formyltetrahydrofolate.
Identifier: GO:0004329
Synonyms: 10-formyl-THF synthetase activity
Parent terms: is a ligase activity, forming carbon-nitrogen bonds
